Organism: Danio rerio
Source: ZFIN single-gene phenotypes, by affected structure or process
Aspect: biological process

Genes whose perturbation gives this phenotype (6):
- auts2a (activator of transcription and developmental regulator AUTS2 a): (decreased occurrence) WT + MO3-auts2a ZDB-PUB-130131-8; (increased occurrence) WT + MO1-auts2a ZDB-PUB-130201-20; (decreased occurrence) WT + MO4-auts2a ZDB-PUB-130131-8
- chd8 (chromodomain helicase DNA binding protein 8): (increased occurrence) WT + MO3-chd8 ZDB-PUB-141009-2
- fgf16 (fibroblast growth factor 16): (decreased occurrence) WT + MO1-fgf16 ZDB-PUB-141031-2
- foxg1a (forkhead box G1a): (disrupted) TL + MO1-foxg1a ZDB-PUB-080519-6
- gbx2 (gastrulation brain homeobox 2): (decreased occurrence) rw0Tg + MO1-gbx2 ZDB-PUB-110317-13
- kctd13 (potassium channel tetramerization domain containing 13): (increased occurrence) WT + MO1-kctd13 ZDB-PUB-120522-13

Further genes annotated to more specific terms (2):
- notch3 (notch receptor 3)
- cetn4 (centrin 4)

Phenotype: cell proliferation in forebrain
The creation of greater cell numbers in the forebrain due to cell division of progenitor cells.
Identifier: GO:0021846
Parent terms: is a neural precursor cell proliferation; part of forebrain development
Child terms with annotated genes: pallium cell proliferation in forebrain (1); interkinetic nuclear migration (1)
